Organism: Pseudomonas aeruginosa PAO1
Source: Gene Ontology annotations
Aspect: molecular function
Evidence codes: IBA biological aspect of ancestor

Genes annotated directly (2):
- PA0368 (hypothetical protein): enables, IBA
- PA5384 (lipolytic protein): enables, IBA

Further genes annotated to more specific terms (1):
- PA1874 (hypothetical protein)

GO term: short-chain carboxylesterase activity
Catalysis of the reaction: a carboxylic ester + H2O = an alcohol + a carboxylic anion, where the carboxylic chain has 8 or fewer carbon atoms.
Identifier: GO:0034338
Parent terms: is a carboxylic ester hydrolase activity
Child terms with annotated genes: acetylesterase activity (1)
